# basal epithelial cell of tracheobronchial tree, lung

Organism: Homo sapiens
Source: Human Reference Atlas ASCT+B tables
Organ: lung

Gene markers (8):
CDH1, ELF3, EPCAM, FXYD3, KRT5, NGFR, TP63, TSPAN1

Protein markers (4):
TRPC6, KRT5, NGFR, TP63

Located in: lobar bronchial epithelium; segmental bronchial epithelium; subsegmental bronchial epithelium
